Organism: Homo sapiens
Source: GenCC gene-disease validity submissions

Genes (1):
- AP5Z1 (adaptor related protein complex 5 subunit zeta 1): moderate (autosomal recessive, Ambry Genetics); moderate (autosomal recessive, Genomics England PanelApp); strong (autosomal recessive, Labcorp Genetics (formerly Invitae)) PMID:2760637 PMID:20613862; supportive (autosomal recessive, Orphanet) PMID:20613862; 1 more

Disease: hereditary spastic paraplegia 48
Identifier: MONDO:0013342
